Stromal tumor of ovary
Homo sapiens, DisGeNET, all sources

UMLS: C0600113
Class: Neoplastic Process

Score below 0.1, mostly text-mined (11):
- FOXL2 (forkhead box L2)
- CYP2B6 (cytochrome P450 family 2 subfamily B member 6)
- CYP19A1 (cytochrome P450 family 19 subfamily A member 1)
- STK11 (serine/threonine kinase 11)
- BCL2 (BCL2 apoptosis regulator)
- FSHR (follicle stimulating hormone receptor)
- NR5A1 (nuclear receptor subfamily 5 group A member 1)
- PTCH1 (patched 1)
- LATS1 (large tumor suppressor kinase 1)
- MALT1 (MALT1 paracaspase)
- DICER1 (dicer 1, ribonuclease III)
